myotonia congenita
Drosophila melanogaster, Alliance of Genome Resources disease annotations

A muscle tissue disease that is characterized by slow muscle relaxation associated with hyperexcitation of the muscle fibres.

Identifier: DOID:2106
Synonyms: Batten Turner congenital myopathy; Congenital Myotonia; Generalized Myotonia; Generalized Myotonias; myotonia levior; Thomsen and Becker disease
Parent terms: is a physical disorder; is a congenital myopathy; is a myotonic disease; is a Nervous System Heredodegenerative Disorders
Child terms with annotated genes: Becker disease (1); Thomsen disease (1)
Evidence codes: IEA electronic annotation

Associated genes (4):
- para (paralytic): implicated via orthology, IEA based on SCN4A (Hsa)
- Mhc (Myosin heavy chain): implicated, CEA (Mhc<10>|P{Mhc.E1883K}unspecified) PMID:28973424; CEA (Mhc<10>|P{Mhc.R1845W}unspecified) PMID:28973424; CEA (Mhc<10>|P{Mhc.L1793P}unspecified) PMID:28973424
- ClC-a (Chloride channel-a): implicated via orthology, IEA based on CLCN1 (Hsa), Clcn1 (Mmu)
- mst (misato): implicated, CEA (P{TRiP.JF03280}unspecified) PMID:29255146; CEA (P{NIG.1424R}unspecified) PMID:29255146; CEA (P{KK101611}unspecified) PMID:29255146
